HRH3 (Homo sapiens): relations recorded in curated interaction databases

HRH3 interacts with ADORA2A (BioGRID) [PMID 29217157]; DRD1 (BioGRID) [PMID 19413572]; DRD2 (BioGRID) [PMID 18547596]; MAX (BIND) [PMID 12808131]; RIGI (BioGRID) [PMID 32513696]; SH3GL1 (IntAct/DIP) [PMID 25517094]; SH3GL2 (IntAct/DIP) [PMID 25517094].